Gene set: Posterolateral visual area, layer 5
Species: Mus musculus (genes given as human orthologs)
Database: Harmonizome dataset Allen Brain Atlas Adult Mouse Brain Tissue Gene Expression Profiles
Set type: tissue
Association: gene-tissue associations by differential expression of gene across tissues
Measurement: gene expression by in situ hybridization

High expression (776):
NEURL1B, GLB1L2, BAIAP2L2, SSMEM1, NR3C1, IKZF2, RTF2, DDX19A, DEF6, TET3, FERD3L, CAND2, TBX4, OTC, ATP1A1, GPD2, ZAR1, B3GNT3, ARTN, CASP7, PLAUR, TRPC4AP, RYK, CD34, ZNF560,
RAB4B, OVOS2P, SPMIP10, LRRC56, DUSP23, HUS1B, NAA20, NIFK, FAM110D, ADAM18, ZC3H10, SETD4, NKAP, KNSTRN, TIMM10B, DCLK1, CLEC4F, DLG1, TPGS2, SAFB, MERTK, IRX6, FLT3LG, BHLHE40, SCN1B,
ZNF428, INSM2, RPSA, STUB1, PABPN1L, TVP23B, LCN12, ANG, FHIP1B, RGS18, IL31RA, SBDS, ABCB6, DNM1L, OVCH2, NLRP6, ZNF648, LRRC8B, RGS3, YKT6, OR9Q1, WDR33, POU5F1, WDR17, CNTN3,
LTB, KLK7, CCAR2, PRG2, POLA2, C1RL, MET, JADE3, OR52I2, EPHA5, CSRP3, PPP1R3B, KCNH5, TNPO3, NEIL3, MRPL55, DDX42, IFRD2, ARFGAP3, FRMD6, CDRT4, SMYD1, LYSET, ZBTB33, MED9,
AMMECR1L, NUP62, UNC13A, XKR7, NRAS, SLITRK1, UNCX, NSMCE4A, CTSG, CRX, ADAM17, ZC3H14, ING2, BNIP3L, TNFRSF11A, RAB28, PRPF38A, F11, LASP1, DRP2, RSF1, L3MBTL3, OSBPL11, ORC6, ZNF317,
JAGN1, CSF3R, TMBIM4, ADCK1, TMOD4, ATRIP, RSPH6A, KLF5, SLC17A5, ELL2, CD7, VPS72, CD84, CPS1, PRSS16, GXYLT2, RPTN, ARL8B, OSBPL10, TMEM86A, LINGO1, PPP4R3B, PHF1, MACROD2, EED,
FUCA2, ALDOA, CFAP119, DSN1, FOXR1, SPTBN4, TMEM138, CEL, MCM7, SCMH1, BAZ1A, ARNT, IGFN1, HOXB3, ARL4D, UVRAG, JSRP1, NPY1R, SLC25A21, MYO9B, SLC25A45, ANKRD33B, MAST3, RP9, FARP1,
GCK, MIEF1, POLI, SPATA19, CLDN9, GSC2, PTK2, GTF3C4, IL12B, CNEP1R1, CMIP, TENT2, ARHGEF39, R3HDM2, MARK1, YY1, UBTD2, EGR2, DTWD1, SLC30A7, GIMAP6, GZMA, HOXD12, EFHD2, ZNF593,
CYB561D1, SLC1A5, CDH12, BORCS6, ACSS3, FOS, TMEM167B, TRAPPC3L, WDR83, KLRD1, SERINC1, MSH4, GALNT7, YRDC, FADD, CCN1, HS6ST3, PDCD1, TFPT, C12orf57, CARS1, ZBTB43, SLC10A7, HHIPL2, THNSL2,
CYP39A1, LARP6, CLDN19, APH1A, TIMM17B, ARMCX3, GPI, LLGL2, SAA1, CCDC9, SKAP2, ADRB1, CD8A, EVC2, MTX1, OR6A2, KCNIP3, CD70, SPATA25, MEMO1, SLC25A43, HCAR1, FNDC11, DNASE2B, NCR1,
INTS7, GRPR, CASP9, KCNT2, ATP6V1G2, EIF4E, DUSP6, KRT24, TANC2, PTCRA, CUX2, GMPR2, LACTB, RTF1, AASDH, GMPPB, SASH3, PCDH10, HKDC1, CDH26, STARD3, TIMM21, FEZF2, MAP3K5, BTBD8,
FGF4, PRKD2, CENPH, ZNF652, PHF21B, PRR15, IL36A, TESMIN, OR2T1, PDLIM1, TNNT3, ALPK2, MOV10L1, ASCC3, MAFF, LAMC2, HDAC4, ARL11, OR6F1, DPY30, SEC22A, REN, ZKSCAN8, PCDHA5, ASRGL1,
RS1, ELAPOR1, CYTL1, LYAR, CD40LG, MTMR7, MLLT10, FAM228B, ATP13A1, SLC35B3, WDSUB1, DPEP3, SYN1, PKNOX2, POLR3H, DBT, UCHL5, DPP10, INSM1, DACT2, GADL1, RPH3AL, PER1, ZNF655, ROMO1,
NQO1, SEMA3G, GRAMD1B, SMARCC1, SPC24, LOC101928220, DUSP29, CST6, TYRP1, CCKBR, IER5L, TAF9, ARHGEF12, STRC, NR4A1, CTPS2, HMX2, SATB1, MRPS24, ZP1, POLR2C, GABRG2, PDZK1IP1, EHHADH, SMG7,
B9D2, NSL1, COX20, GNG12, NME6, ENOPH1, MMP21, DNAH5, TRRAP, TMEM42, SH3GL2, MYSM1, NDEL1, ACAD10, RGS4, FBXW7, CDC26, SYTL2, DENND5B, HOXD13, HMGCR, PHETA2, SRPK1, AGBL1, ARFGEF3,
SMIM24, RITA1, BRIP1, TERF2, RDH10, GINS3, CRLF1, ZNF282, SLAMF6, TAF5L, DUSP9, UBIAD1, ATG4C, AKIRIN1, APBB3, SUGCT, XAB2, OR51I2, CRACR2B, SETD3, SLMAP, ARHGEF7, VTI1A, ACYP1, DIS3L2,
PRR3, R3HDM1, COXFA4L3, DAB2IP, MDFIC, WNT9A, UBXN2B, DCTN6, MCL1, ZNF281, PAK5, NMD3, NOC4L, SPHK2, KATNAL1, SNCB, MYL4, GNPDA1, PIP5K1C, RHBDF1, DDX25, IFT27, AGXT, BRSK1, PCNX3,
CCDC146, EGR3, ZDHHC1, SATB2, AHRR, RCSD1, CCNYL1, MED14, UNC13B, FAM3C, RBM26, HTRA2, IER5, WHR1, SORCS1, CHMP1A, CHP2, SSTR5, COA5, ALG6, GDF7, ANKRD17, EXT2, FBXL3, API5,
SNRNP27, MPHOSPH6, SEC14L2, SNX15, ROS1, MAP10, CDKL5, SDR42E1, ASAP1, ENDOV, THBS4, ARHGAP10, LARP1, SPATA21, SPATC1, RNASEH1, CA5A, CNNM4, SAMD7, ATAD1, BPIFC, DNAH14, LPCAT4, ARC, PPIC,
SIN3A, JDP2, FANCL, DPY19L1, PTP4A2, CALHM6, GNL2, ZNF729, SH3BP5L, KLHL42, CRYL1, RBM22, RETREG3, HPGDS, TIGD5, GAL3ST1, ACIN1, PAMR1, BRINP1, MYL1, FAF2, IFI35, RFC5, KLF9, C6orf141,
MATR3, SLC46A3, TUB, USP10, POLR1H, NR4A3, PLA2G2F, PRRG3, CHSY3, ZMIZ2, DSC1, IFRD1, CCDC70, SDR9C7, PTPN18, BRINP3, PER2, COG3, IL13, SPAG5, TIMM8B, SUMO2, PODN, RUBCN, WASF2,
DNASE1L1, SOCS3, CNTF, AKT3, BKGD, PLEKHA4, SOCS2, POFUT4, UBE2G1, KLHL40, CHEK1, LRRC25, PPID, DNAJC28, ARX, GPR158, LHX2, OXGR1, MFAP3, SNX12, RNF214, SLC34A3, IL17RA, ATF7, DCTPP1,
DOK3, TRIM63, DNAJB5, GLOD5, GAB2, EDC4, PCK2, ZNF146, PRRG1, RASL11B, GOSR1, FBXL8, DUSP18, HECW2, MIMS2, ALG3, BNIP1, CCL4, TMEM116, PDZRN3, DOCK3, CDK5R2, B3GAT3, SLC41A2, PLXND1,
PARD6B, LYST, GAL3ST3, IGSF6, CDYL, ZNF367, DIO2, ZBTB16, TSSK2, LAMC1, RORB, GPR61, CFI, MARCHF9, NPNT, SLC60A1, SFXN3, STX1A, CIBAR1, ARK2C, PNMA3, PRICKLE3, PPP1R17, CHRND, ZIC4,
BEND7, PCDHGA1, PCNA, RBM15B, SSNA1, ZNF169, ACVR1B, OGA, FDXACB1, MID1, SOWAHB, LYRM1, STK10, CDK19, NECTIN3, FOXS1, ISM1, ACTR1B, AVEN, FOSB, SELENOK, SPMIP9, LOC102723545, PXDN, CREB3L4,
ZNF236, SYCP1, UBE2Q1, AMPD1, DYNLL1, YBX3, ZNF239, CERCAM, EIF4EBP1, MEF2C, PIN1, FIGLA, RUVBL2, IDI1, ARF1, SMCO2, TIMD4, KPNA6, DPPA2, SPIB, PHACTR1, TIPE2, MLIP, SARS2, POLR3C,
PLA2G5, KDM7A, RHOBTB1, TSNAXIP1, BUB1B, SLC35C1, SIGLEC10, RBM39, TMEM81, RALY, SLC2A10, LRP11, SLC9A2, PPM1H, OSBPL3, ADTRP, SNAI1, CPXCR1, NECAP2, NAP1L3, NADSYN1, ACSM4, UTS2R, ADAMTS8, PLA2G4B,
PIK3R5, NSG2, RBSN, ENY2, TBC1D8, DDX4, AFAP1L1, FGF5, ARFIP2, YBX2, UBE2B, MPIG6B, VGLL4, MICAL1, GEMIN8, CD3E, TUT1, SPATS2L, TRAPPC6A, MAGEB5, MESP2, OXNAD1, BACC1, PRM3, FAM131A,
SLC39A1, MIOS, C10orf71, BRSK2, BTG2, JMJD4, TMEM229A, GTF2H4, PHC1, LRRC2, NYAP2, RARS2, GPR137C, LPIN3, TEX56P, CAP2, HOXA6, SH3RF3, RBM10, RBFA, CYP3A7, ATP2B2, SEBOX, EXD2, SRPK2,
DYM, NPTX2, NRARP, MVD, MIXL1, KIAA1549L, LSR, UBE2E1, TCEAL5, MXD4, PTH, ZNF112, SFTPA1, PIM3, PSPN, KCNMB4, OAZ3, HOXD1, HDDC3, PCDHB4, RFX4, BLK, PRKAA2, PDE8B, LRRTM3,
DHTKD1, CLDN23, ARHGAP32, EIF2AK4, SPPL3, CRPPA, RAB11FIP4, RXFP1, GLT8D2, ELK4, SLC30A3, RBL1, KRT77, PPM1L, ZDHHC21, RAB20, CCDC80, BUD13, PTBP3, MED26, VPS26A, LIMA1, ZDHHC2, SRSF6, BMP8A,
ANKRA2

Low expression (799):
TXNRD3, OAS1, EBP, TTLL12, ARMC7, FBXO5, PIEZO2, PIK3R4, TMCC3, DNAJB4, PI4K2B, USP35, CHORDC1, ADAT1, MYCBPAP, PAQR6, LRRC49, ANGPTL4, OVCA2, BEND3, IL27RA, UFC1, FAM90A1, IQCF5, CYP1B1,
TCEA3, LPO, CLEC10A, RASSF9, MAB21L2, MEPCE, PLEKHA1, DDX60, POLR2B, AMDHD2, LDLR, LRAT, SH3BP5, MOB3B, KDF1, HAUS1, METTL21A, CHAF1A, FBP1, CRYBG1, C1GALT1, GSTM4, GET4, GPR22, MZT2A,
EPPIN, AXIN1, TMF1, MCM8, IFT52, BNC2, ABHD4, KLHL24, TUBB1, ENPP4, SLC35A3, AAMP, ZFAND2A, WDR55, GLI2, SGCE, STYXL1, ACTL7B, AAR2, CD5L, KIAA0040, SBNO2, PDP2, S1PR2, NFATC1,
NHSL1, ITIH5, EVI2B, ZFHX3, KCNN3, MOK, RLBP1, MARK4, CBLIF, HGS, CDIN1, SERPINF1, CNIH1, DCK, ANGEL2, MIOX, PDGFRL, C20orf141, HDAC11, ERLIN2, HEMGN, ISCU, PRSS33, WDR46, CNIH2,
FRRS1, HOOK3, TEX261, NHP2, FAM221B, DNHD1, PARP12, COL9A1, ISYNA1, SLC25A34, DECR1, TRIM68, APOOL, HSD17B2, ARMH4, FIG4, CCDC127, NFATC2, FBXO8, ESPL1, MIMS1, ILF3, VGLL1, SLC22A12, GRM6,
ZFAND5, RAB13, CDKN3, CHRNA3, DNA2, IER3IP1, CHPT1, NUP93, VPS50, ECH1, ENO4, MGP, CHD7, TRPM5, ZBTB49, NANP, NFIL3, TASP1, HDGF, NAA80, EIF6, CFAP44, KRTAP13-2, PLD2, RBBP6,
MTSS1, COPB2, PLPP4, UQCRC1, REPS1, PCYT1A, ALDH16A1, GPC5, PTBP2, TREX1, RIT1, REEP4, CTXN2, SIGLEC8, PI15, EPM2AIP1, SMTN, TXLNG, TSTD2, MYLK4, CST8, CIZ1, GSTCD, SLC33A2, PTTG1IP,
FAM184A, RAB21, GTF2I, UBLCP1, THNSL1, SRPRB, IL36B, TNFRSF21, OR52H1, TCF7L1, MLF1, CMTM8, NBAS, UBE2V2, LY6G6D, ARRDC5, ADAMDEC1, TRIP11, TMEM106C, NOS2, PRDM14, ZBTB5, NOP9, SDC4, DYRK1A,
ZNF263, ST7, CCDC34, SCPEP1, FABP5, KRT5, SPATA22, GOLPH3L, MGME1, UTF1, TIFA, RSBN1L, BCS1L, ZNF182, METAP1D, FLT1, VARS1, PPP2R1A, MSS51, FGF17, NAPEPLD, PHLDB1, PIP5K1B, CYP2C9, PSMG2,
PDCD2L, TOP3A, ATP11C, WNT1, ETNK1, CTNS, DLEC1, EXOSC3, RPS26, VAV1, TRAPPC5, SPOPL, LRCOL1, GPR183, TNFSF14, LDLRAP1, CFAP161, SLC36A4, TMBIM1, PLD5, TMEM186, TOP1MT, RNF216, TCHP, MARCHF8,
CYP2E1, DNAJC5G, PCBD1, PNP, ARHGAP36, FZD8, PLSCR5, FGFR1, CATSPER2, SDCBP2, TKT, TYK2, AIMP2, HADHA, FAM162A, TRIM26, MBTD1, CAPN9, PCBP3, SERPINH1, EBF3, CSF2RA, JKAMP, TEDDM1, UGT2B28,
ABCG2, NLRP12, CHRNE, BCL2L12, PKNOX1, PELO, SHROOM1, MORN3, GNG7, CAAP1, SEC24C, CMKLR2, PIK3IP1, COL8A2, DFFA, HGH1, MKNK1, PDE3A, SERPING1, SMIM3, ADAP2, KCTD9, BLCAP, BCLAF3, STAMBPL1,
ZMYM1, BSG, MPND, SAV1, SMS, LRIG1, PPP4C, IMPG2, NEIL1, NODAL, HSPB8, GFAP, BRMS1L, POLR3E, RNPC3, RBM4, NOC2L, GOLIM4, ENKUR, RPL35A, PRPSAP2, SERPINB1, HCK, MIP, METRN,
TAPBP, ABCA2, RFK, SLC38A10, DERL3, RALGPS2, TMEM204, MYOC, CMPK2, EZH1, NDN, PWP1, IL17RC, RAD54B, POFUT2, ZNF780B, L3MBTL4, ASCC2, ALDH1L1, C4orf51, ST6GALNAC2, RASSF8, MRGPRG, STKLD1, ANKUB1,
ZC3H11D, HDC, HNF4G, SCN10A, BET1, IL4I1, TRIM9, NAALADL2, MRPL1, MEGF11, SAMHD1, TIMP4, RIOK2, CD248, SLC7A6, SSC5D, ZBTB7C, MOSMO, NRG4, SFXN2, SHISA9, TNFSF13B, PAQR7, UBE2V1, KLF1,
FKBP9, PCYT2, OSTC, RAN, BBC3, RUSF1, CACNA1C, AARSD1, CASKIN2, SCNM1, CRAMP1, UBL4A, TMEM94, SNAPC4, PIGT, REG1B, UVSSA, ATP2C1, KPNA4, GPT2, FFAR4, TAS2R1, LRBA, RBM27, EN1,
TAS2R60, PNPLA6, PDE6H, CNTRL, C19orf47, TEX46, OPA3, CAPN5, S100PBP, GPN3, SRP72, GK5, LETM1, LMOD2, MAPKBP1, ZSCAN22, NCSTN, ARL9, CCDC110, CACNB2, ARMCX6, SERTAD4, BCAT2, RSU1, TMEM143,
GMFB, ZNF358, PTGDR2, PRLR, CBX5, SPAG7, ELOVL3, CTNNAL1, FIBP, ADH1C, SHE, LONP2, CA14, KIF26B, NTF4, BCAT1, SFPQ, LRSAM1, UBE2L3, GCH1, PPY, MESD, CRAT, BCL2L1, PRDX6,
GPATCH11, RIC8B, CCND3, NANOS1, SLC27A4, CENPF, NIT2, ERLIN1, SLBP, METTL27, PCYOX1L, BRCC3, MTR, KCNIP1, GJC3, ARHGAP22, MAEL, ATP2C2, KIRREL2, PRRG4, KYAT1, RPAIN, RTRAF, DMWD, TOP3B,
ALS2CL, COPG2, SLC38A1, SURF4, GLO1, RNASEH2A, FSTL1, OR4D6, CMTM5, SYCP2, HS6ST2, CISD2, TGDS, AQP9, SPP1, PDGFRB, DMRT3, MYLK, LRRC8C, MS4A7, MUM1, SLAMF7, ODAD1, TRNT1, CD8B,
GSTO1, LAIR1, SYPL1, EVX1, ADI1, DPP6, GLE1, ZFX, CUL4B, BNIP2, EGLN2, APOBEC3B, LINGO4, ATP1B3, SMG9, TOR1B, TRIM42, OR52B2, COPA, SETD7, OR2AG1, PAH, APOE, DPF3, TBC1D9B,
TMEM185B, GPRC5B, EIF4A3, RIT2, FASTKD1, TIMP1, LYZ, EFHD1, UBE2J1, SPATA16, SLC12A8, SUV39H2, ROPN1L, UQCRC2, PAK2, ECSIT, HDAC5, MMEL1, SLC4A9, TMED10, FNDC7, MRPL32, SPMAP2L, REC8, TSR2,
SLC25A17, APOF, SAR1B, PCMTD1, PAPSS1, ACADS, UBR4, HCRTR1, P2RX6, NSUN7, DISP1, ZFP30, CHAT, ZNF205, NDNF, NPC1, FZD1, M6PR, CLPTM1L, SDC2, INMT, SLC34A1, IGDCC4, PTPN13, S100B,
FAH, FCGBP, LRRC20, BOK, PPIH, ATOX1, CYP2C18, CDKAL1, IL33R, MTSS2, AKAP8, GP1BA, CD177, TAF15, NOX3, OR1L8, DNAJB12, FAM209B, SLC25A5, APOC4, NDUFS3, VIM, CFAP54, FADS1, OR1D2,
PARN, CACUL1, PGD, PENK, RPL18A, PAPPA, ATM, CDKN2A, MRRF, UFSP1, DYNLT2B, KMT2B, GHITM, TRIB3, NOL3, ELOVL6, WDR35, WDFY3, SLC67A2, GPHN, CTSW, SLC25A24, NIPSNAP2, OMP, CELA1,
AQP4, DHFR, MTERF3, SCP2, FLVCR2, DBX1, PCOLCE2, RAD51B, STK4, TIMCC, PKIA, ADGRG1, PABPC4, KDM4B, LIMK2, FBXL13, TMEM176A, NDRG2, NR1D1, NRL, CCDC47, DOCK6, ISLR, CEP120, SLC33A1,
CREB3L2, IFIT1B, GTF2H2, EAF2, AHSG, RTL8C, CFAP95, CLCA2, VSIG8, STX2, SNCG, BCAR1, HVCN1, MSANTD3, KBTBD3, ITGA9, OSTM1, CNTN2, MAP6D1, OR14J1, ANAPC2, MRPS15, STEAP3, CFTR, PARVG,
TSN, GPR37, CD74, TARS2, ACYP2, TMEM53, NUDCD2, ENAH, CBX2, AHCYL2, EMC6, MMACHC, IDH1, LANCL3, DHRS13, PRR5L, SLC26A5, YOD1, SEMA7A, ZNF23, TMEM97, SPO11, PGLYRP2, DISP2, RASA1,
CARNS1, CST3, OMG, CLDN10, UPK3BL1, DDC, LOC101929327, GLYAT, TOR4A, P2RY13, ZZZ3, COQ7, TP53RK, LAMP2, H1-6, TMEM50B, LRRC8E, ARL6IP6, FASTKD3, SOD3, LGALS3BP, WBP4, MAGED2, ALOX5, DET1,
CAVIN3, TTN, LAMTOR4, EPC1, DPT, QRFP, GPX7, ARHGDIB, FBXO36, CLOCK, RACK1, ACSL6, KIAA2013, MMP10, ANLN, FARS2, TEDC1, TMEFF1, ADGB, SPCS2, GSDMA, SFT2D2, SFN, CD79A, CSRP2,
PRDX1, HOXD9, GNL3L, CDH23, MMP9, BPHL, TAS2R40, TAP2, MRPS5, ZFAND2B, TP53BP2, PDCD6IP, GEMIN4, HNMT, CSK, SLC22A3, PDIK1L, CYB5R2, SLC45A3, MACROD1, PROCR, PPP3R2, OR52L1, IRAK1BP1, AURKAIP1,
RAD9A, RGR, LIPH, TMEM35A, GSTM1, CLUH, C2, CTSS, RTL3, CD302, CEP63, FGF20, HMGA1, SLC38A4, SNRNP48, PLIN3, GABRG1, MASP2, RPS16, PAX2, SUFU, PSAT1, GOLGB1, SLC9A8
